# Hematopoietic cell, Liver

Organism: Homo sapiens
Source: ScType database
Tissue: Liver

Expressed markers (2):
PTPRC, CD34
